# METOPRINE

Organism: Homo sapiens
Source: DSigDB
Evidence: Therapeutic Target Database

Inhibitor (4):
DHFR, HNMT, PDF, F10

Drug s (2):
- DHFR (dihydrofolate reductase)
- PDF (peptide deformylase, mitochondrial)
